Set: cul7-ring ubiquitin ligase complex
Species: Homo sapiens
Database: Harmonizome dataset COMPARTMENTS Text-mining Protein Localization Evidence Scores
Description: A ubiquitin ligase complex in which a cullin from the Cul7 subfamily and a RING domain protein form the catalytic core; substrate specificity is conferred by a Skp1 linker and an F-box protein. (Gene Ontology, GO_0031467)
Set type: cellular component
Association: protein-cellular component associations from automated text-mining of biomedical literature
Measurement: association by text-mining

Genes (9):
CUL7, FBXW8, IRS1, PRKN, VIM, DLL1, SYP, INSR, AKT1
